Organism: Homo sapiens
Source: Harmonizome dataset HMDB Metabolites of Enzymes
Set type: metabolite
Association: protein-metabolite associations by manual literature curation
Measurement: association by literature curation

Genes (77):
PLSCR5, ABCB4, PITPNM1, PLA2G12A, CHKA, PLA2G2C, CEPT1, PEBP4, ATP10A, ATP10B, LYPLA2, ATP11C, PLA2G12B, PLD3, LPCAT3, PLA2G4A, PLA2G4D, PITPNA, PLD1, ATP8B1, PLA2G15, ATP11B, PEBP1, PLD6, PLSCR3,
PLTP, PLSCR1, PLD4, PITPNM3, PLSCR2, PCYT1A, MOGAT2, ATP8B2, PLA2G6, CLC, ARFGAP1, PLA2G2F, PITPNB, LCAT, SGMS1, PITPNM2, PLA2G3, ATP10D, ATP8B3, PLA2G5, PLA2G4C, PLCD3, PLA2G4B, LRAT, BDH1,
PLB1, SCGB1A1, ATP8A1, PCTP, PLA2G10, LPCAT2, PNPLA6, PLA2G2A, PLA2G1B, ATP9A, LPCAT1, PLSCR4, SGMS2, PTDSS1, PLD2, PLA2G4F, ATP8A2, APOA5, PLA2G2E, PLA2G4E, LYPLA1, PEMT, ATP11A, PCYT1B, ATP8B4,
CHPT1, PLA2G2D

Gene list: PC(18:0/15:0)
Link: http://www.hmdb.ca/metabolites/HMDB08033
